abnormal brown adipose tissue morphology
Mus musculus, Mouse Genome Informatics, Mammalian Phenotype annotations of single-gene genotypes

any structural anomaly of the thermogenic form of adipose tissue that is composed of brown adipocytes

Identifier: MP:0002971
Synonyms: abnormal BAT morphology
Parent terms: is a abnormal adipose tissue morphology
Child terms with annotated genes: abnormal brown adipose tissue amount (79); abnormal brown fat cell morphology (55); abnormal brown adipose tissue mass (22); whitened brown adipose tissue morphology (7)

Genes whose perturbation gives this phenotype (38):
- Abcg1 (ATP binding cassette subfamily G member 1): Abcg1<tm1Asch>/Abcg1<tm1Asch> PMID:17194745
- Acadvl (acyl-Coenzyme A dehydrogenase, very long chain): Acadvl<tm1Vje>/Acadvl<tm1Vje> PMID:16199475
- Acot11 (acyl-CoA thioesterase 11): Acot11<tm1Deco>/Acot11<tm1Deco> PMID:22427358
- Agpat2 (1-acylglycerol-3-phosphate O-acyltransferase 2): Agpat2<Gt(OST438470)Lex>/Agpat2<Gt(OST438470)Lex> PMID:21051554
- Cdkn1c (cyclin dependent kinase inhibitor 1C): Cdkn1c<tm1Sje>/Cdkn1c<+> PMID:26963625
- Cebpa (CCAAT/enhancer binding protein alpha): Cebpa<tm1.1(Cebpb)Ylee>/Cebpa<tm1.1(Cebpb)Ylee> PMID:10982846
- Cebpb (CCAAT/enhancer binding protein beta): Cebpb<tm1Kish>/Cebpb<tm1Kish> PMID:9405372
- Cebpd (CCAAT/enhancer binding protein delta): Cebpd<tm1Aki>/Cebpd<tm1Aki> PMID:9405372
- Ces1g (carboxylesterase 1G): Ces1g<tm1Reli>/Ces1g<tm1Reli> PMID:22806626
- Cidec (cell death-inducing DFFA-like effector c): Cidec<tm1Pli>/Cidec<tm1Pli> PMID:18682832; Cidec<tm1Maka>/Cidec<tm1Maka> PMID:18654663
- Cspg4 (chondroitin sulfate proteoglycan 4): Cspg4<tm1Wbst>/Cspg4<tm1Wbst> PMID:22295099
- Edn2 (endothelin 2): Edn2<tm1Ywa>/Edn2<tm1Ywa> PMID:23676500
- Fabp3 (fatty acid binding protein 3, muscle and heart): Fabp3<Gt(XE705)Byg>/Fabp3<Gt(XE705)Byg> PMID:21044951
- Gnas (GNAS complex locus): Gnas<tm1Lsw>/Gnas<+> PMID:10712433
- Gpr68 (G protein-coupled receptor 68): Gpr68<tm1.1Yaxu>/Gpr68<tm1.1Yaxu> PMID:19479052; Gpr68<tm1Yaxu>/Gpr68<tm1Yaxu> PMID:19479052
- Hadhb (hydroxyacyl-CoA dehydrogenase trifunctional multienzyme complex subunit beta): Hadhb<m1Ytc>/Hadhb<m1Ytc> PMID:17116638
- Kdm3a (lysine (K)-specific demethylase 3A): Kdm3a<tm1.1Yzha>/Kdm3a<tm1.1Yzha> PMID:19194461
- Lipa (lipase A, lysosomal acid type): Lipa<tm1Hodu>/Lipa<tm1Hodu> PMID:11290820
- Lipe (lipase E, hormone sensitive type): Lipe<tm1Ishi>/Lipe<tm1Ishi> PMID:10639158
- Lpin1 (lipin 1): Lpin1<fld>/Lpin1<fld> PMID:10884287
- Lrp6 (low density lipoprotein receptor-related protein 6): Lrp6<Gt(LST067)Byg>/Lrp6<+> PMID:22232553
- Opa3 (optic atrophy 3): Opa3<m1Votr>/Opa3<m1Votr> PMID:22869679
- Pik3r1 (phosphoinositide-3-kinase regulatory subunit 1): Pik3r1<tm1Dfr>/Pik3r1<tm1Dfr> PMID:11062485
- Plin1 (perilipin 1): Plin1<tm1Asg>/Plin1<tm1Asg> PMID:17401109
- Pnpla2 (patatin-like phospholipase domain containing 2): Pnpla2<tm1Rze>/Pnpla2<tm1Rze> PMID:16675698
- Pou3f2 (POU domain, class 3, transcription factor 2): Pou3f2<tm1Tno>/Pou3f2<tm1Tno> PMID:8543155
- Pparg (peroxisome proliferator activated receptor gamma): Pparg<tm1Auw>/Pparg<tm1Auw> PMID:14603033; Pparg<tm1Yec>/Pparg<tm1Yec> PMID:15249658; Pparg<tm2(tTA)Yba>/Pparg<+> PMID:17921248; 1 more
- Ppargc1a (peroxisome proliferative activated receptor, gamma, coactivator 1 alpha): Ppargc1a<tm1Brsp>/Ppargc1a<tm1Brsp> PMID:15454086; Ppargc1a<tm1Dpk>/Ppargc1a<tm1Dpk> PMID:18628400
- Ppargc1b (peroxisome proliferative activated receptor, gamma, coactivator 1 beta): Ppargc1b<tm1.1Dpk>/Ppargc1b<tm1.1Dpk> PMID:18628400
- Ripk1 (receptor (TNFRSF)-interacting serine-threonine kinase 1): Ripk1<tm1Led>/Ripk1<tm1Led> PMID:9529147
- Sc5d (sterol-C5-desaturase): Sc5d<tm1Fdp>/Sc5d<tm1Fdp> PMID:12812989
- Sim1 (single-minded family bHLH transcription factor 1): Sim1<tm1Fan>/Sim1<+> PMID:11448938
- Slc25a48 (solute carrier family 25, member 48): Slc25a48<em1(IMPC)J>/Slc25a48<em1(IMPC)J> PMID:39111307
- Taf7l (TATA-box binding protein associated factor 7 like): Taf7l<tm1.1Jw>/Y PMID:24876128
- Tk2 (thymidine kinase 2, mitochondrial): Tk2<tm1Anka>/Tk2<tm1Anka> PMID:18434326
- Tyk2 (tyrosine kinase 2): Tyk2<tm1Shmd>/Tyk2<tm1Shmd> PMID:23217260
- Tyro3 (TYRO3 protein tyrosine kinase 3): sky/sky
- Zbtb22 (zinc finger and BTB domain containing 22): Zbtb22<em1Yga>/Zbtb22<em1Yga> PMID:37154299

Further genes annotated to more specific terms (116):
- a (nonagouti)
- Abhd6 (abhydrolase domain containing 6)
- Acad8 (acyl-Coenzyme A dehydrogenase family, member 8)
- Acer1 (alkaline ceramidase 1)
- Acot13 (acyl-CoA thioesterase 13)
- Acta1 (actin alpha 1, skeletal muscle)
- Adam12 (ADAM metallopeptidase domain 12)
- Adcy3 (adenylate cyclase 3)
- Adgra1 (adhesion G protein-coupled receptor A1)
- Adipor1 (adiponectin receptor 1)
- Adipor2 (adiponectin receptor 2)
- Akt2 (Akt serine/threonine kinase 2)
- Amer1 (APC membrane recruitment 1)
- Ankrd26 (ankyrin repeat domain 26)
- Apmap (adipocyte plasma membrane associated protein)
- Apoe (apolipoprotein E)
- Arid5b (AT-rich interaction domain 5B)
- Arrdc3 (arrestin domain containing 3)
- Arv1 (ARV1 homolog, fatty acid homeostasis modulator)
- Bbs1 (Bardet-Biedl syndrome 1)
- Brs3 (bombesin-like receptor 3)
- Bscl2 (BSCL2 lipid droplet biogenesis associated, seipin)
- C2cd5 (C2 calcium-dependent domain containing 5)
- C3 (complement component 3)
- Cacna1s (calcium channel, voltage-dependent, L type, alpha 1S subunit)
- Camkk2 (calcium/calmodulin-dependent protein kinase kinase 2, beta)
- Cav1 (caveolin 1, caveolae protein)
- Cbl (Cbl proto-oncogene)
- Ccdc198 (coiled-coil domain containing 198)
- Ccdc92 (coiled-coil domain containing 92)
- Cd36 (CD36 molecule)
- Cdkn1a (cyclin dependent kinase inhibitor 1A)
- Cdkn1b (cyclin dependent kinase inhibitor 1B)
- Cers6 (ceramide synthase 6)
- Ces2a (carboxylesterase 2A)
- Cidea (cell death-inducing DNA fragmentation factor, alpha subunit-like effector A)
- Clstn3 (calsyntenin 3)
- Cmklr2 (chemerin chemokine-like receptor 2)
- Cnot3 (CCR4-NOT transcription complex, subunit 3)
- Cnot6l (CCR4-NOT transcription complex, subunit 6-like)
- Cox7a2l (cytochrome c oxidase subunit 7A2 like)
- Crhr2 (corticotropin releasing hormone receptor 2)
- Crtc3 (CREB regulated transcription coactivator 3)
- Dock7 (dedicator of cytokinesis 7)
- Dok1 (docking protein 1)
- Ehd2 (EH-domain containing 2)
- Eprs1 (glutamyl-prolyl-tRNA synthetase 1)
- Esrra (estrogen related receptor, alpha)
- Ffar4 (free fatty acid receptor 4)
- Fgf21 (fibroblast growth factor 21)
- Fgl1 (fibrinogen-like protein 1)
- Foxa3 (forkhead box A3)
- Foxc2 (forkhead box C2)
- G0s2 (G0/G1 switch gene 2)
- Gcgr (glucagon receptor)
- Gh (growth hormone)
- Gpat3 (glycerol-3-phosphate acyltransferase 3)
- Gpd2 (glycerol phosphate dehydrogenase 2, mitochondrial)
- Grm1 (glutamate receptor, metabotropic 1)
- Hdc (histidine decarboxylase)
- Hrh1 (histamine receptor H1)
- Htr2c (5-hydroxytryptamine (serotonin) receptor 2C)
- Igf2bp2 (insulin-like growth factor 2 mRNA binding protein 2)
- Itprid2 (ITPR interacting domain containing 2)
- Kl (klotho)
- Lclat1 (lysocardiolipin acyltransferase 1)
- Lcn2 (lipocalin 2)
- Lep (leptin)
- Lepr (leptin receptor)
- Letmd1 (LETM1 domain containing 1)
- Lgals12 (lectin, galactose binding, soluble 12)
- Lmna (lamin A)
- Lncenc1 (long non-coding RNA, embryonic stem cells expressed 1)
- Lnpep (leucyl/cystinyl aminopeptidase)
- Mark2 (MAP/microtubule affinity regulating kinase 2)
- Mark3 (MAP/microtubule affinity regulating kinase 3)
- Mark4 (MAP/microtubule affinity regulating kinase 4)
- Mc2r (melanocortin 2 receptor)
- Mc3r (melanocortin 3 receptor)
- Mcrip2 (MAPK regulated corepressor interacting protein 2)
- Mir485 (microRNA 485)
- Mirc33
- Mlxipl (MLX interacting protein-like)
- Mogat2 (monoacylglycerol O-acyltransferase 2)
- Mrap2 (melanocortin 2 receptor accessory protein 2)
- Myog (myogenin)
- Ncoa3 (nuclear receptor coactivator 3)
- Ninj2 (ninjurin 2)
- Nipbl (NIPBL cohesin loading factor)
- Nos3 (nitric oxide synthase 3, endothelial cell)
- Npr3 (natriuretic peptide receptor 3)
- Npy6r (neuropeptide Y receptor Y6)
- Nr2c2 (nuclear receptor subfamily 2, group C, member 2)
- Pck1 (phosphoenolpyruvate carboxykinase 1, cytosolic)
- Pds5a (PDS5 cohesin associated factor A)
- Pds5b (PDS5 cohesin associated factor B)
- Plac8 (placenta-specific 8)
- Plin3 (perilipin 3)
- Pnn (pinin)
- Prkg1 (protein kinase, cGMP-dependent, type I)
- Prlh (prolactin releasing hormone)
- Ptpn11 (protein tyrosine phosphatase, non-receptor type 11)
- Ryr1 (ryanodine receptor 1, skeletal muscle)
- Sertad2 (SERTA domain containing 2)
- Sik3 (SIK family kinase 3)
- Sln (sarcolipin)
- Snord115 (small nucleolar RNA, C/D Box 115 cluster)
- Snrk (SNF related kinase)
- Sra1 (steroid receptor RNA activator 1)
- Stag1 (STAG1 cohesin complex component)
- Tmem18 (transmembrane protein 18)
- Twist2 (twist basic helix-loop-helix transcription factor 2)
- Ucp1 (uncoupling protein 1 (mitochondrial, proton carrier))
- Vegfb (vascular endothelial growth factor B)
- Zdhhc13 (zinc finger, DHHC domain containing 13)
- Zfp516 (zinc finger protein 516)
